Organism: Homo sapiens
Source: MSigDB 2026.2.Hs, GO biological process

Members (18):
- LRRC7 (leucine rich repeat containing 7)
- AKAP5 (A-kinase anchoring protein 5)
- GRIP2 (glutamate receptor interacting protein 2)
- SCRIB (scribble planar cell polarity protein)
- SNAP23 (synaptosome associated protein 23)
- NSG1 (neuronal vesicle trafficking associated 1)
- ALDH7A1 (aldehyde dehydrogenase 7 family member A1)
- TRARG1 (trafficking regulator of GLUT4 (SLC2A4) 1 (gene/pseudogene))
- RAB8A (RAB8A, member RAS oncogene family)
- RAB11A (RAB11A, member RAS oncogene family)
- ZDHHC2 (zDHHC palmitoyltransferase 2)
- SORL1 (sortilin related receptor 1)
- ATP6AP1 (ATPase H+ transporting accessory protein 1)
- ARHGAP44 (Rho GTPase activating protein 44)
- VPS35 (VPS35 retromer complex component)
- GRIP1 (glutamate receptor interacting protein 1)
- GRIPAP1 (GRIP1 associated protein 1)
- RAB7A (RAB7A, member RAS oncogene family)

Gene set: GOBP_ENDOSOME_TO_PLASMA_MEMBRANE_PROTEIN_TRANSPORT
endosome to plasma membrane protein transport
Exact source: GO:0099638
